SHORT syndrome
Homo sapiens, Rat Genome Database disease ontology annotations

A syndrome of multiple anomalies whose name stands for short stature, hyperextensibility of joints, ocular depression, Rieger anomaly and teething delay which, along with mild intrauterine growth restriction, partial lipodystrophy, delayed bone age, hernias and progeroid appearance, that has material basis in heterozygous mutation in the PIK3R1 gene on chromosome 5q13.

Identifier: DOID:0111454
Synonyms: Aarskog-Ose-Pande syndrome; lipodystrophy-Rieger anomaly-diabetes syndrome; partial lipodystrophy with Rieger anomaly and short stature; Rieger anomaly-partial lipodystrophy syndrome; short stature, hyperextensibility, hernia, ocular depression, rieger anomaly, and teething delay
Parent terms: is a autosomal dominant disease; is a hypercalcemia; is a nephrocalcinosis; is a syndrome; is a Growth Disorders
Evidence codes: EXP inferred from experiment; IAGP association of genotype and phenotype; ISS sequence or structural similarity

Genes annotated directly (1):
- PIK3R1 (phosphoinositide-3-kinase regulatory subunit 1): EXP from CTD; IAGP from ClinVar; IAGP from OMIM; 9 more
